Compound: NPY-(2-36)
Species: Homo sapiens
Database: Probes & Drugs

Targets (4):
- NPY1R (neuropeptide Y receptor Y1): agonist; biochemical pActivity 9.2
- NPY2R (neuropeptide Y receptor Y2): agonist; biochemical pActivity 8.8
- NPY5R (neuropeptide Y receptor Y5): agonist; biochemical pActivity 8.9
- NPY4R (neuropeptide Y receptor Y4): agonist; biochemical pActivity 7.1
